# I-kappaB phosphorylation

Organism: Bos taurus
Source: Gene Ontology annotations
Aspect: biological process
Evidence codes: ISS sequence or structural similarity

The process of introducing a phosphate group into an inhibitor of kappa B (I-kappaB) protein. Phosphorylation of I-kappaB targets I-kappaB for ubiquitination and proteasomal degradation, thus releasing bound NF-kappaB dimers, which can translocate to the nucleus to bind DNA and regulate transcription.

Genes annotated directly (1):
- MAP3K7 (mitogen-activated protein kinase kinase kinase 7): involved in, ISS

Identifier: GO:0007252
Synonyms: IkappaB phosphorylation; IKB phosphorylation; inhibitor of kappaB phosphorylation; inhibitor of NF-kappaB phosphorylation
Parent terms: is a protein phosphorylation; part of canonical NF-kappaB signal transduction
